# MP:0011346 renal tubule atrophy

Organism: Mus musculus
Source: Enrichr library MGI Mammalian Phenotype 2017
Set type: genes associated with a phenotype

Genes (23):
Ace Aga Agt Aprt Cd1d1 Col4a4 Col4a5 Dcn Dkc1 G6pc1 Glis2 Grhpr Hspa5 Lgmn Magi2 Ptgs2 REN Rrm2b Slc2a9 Slc4a4 THUMPD3-AS1 Tmem218 Uox
